Organism: Homo sapiens
Source: Rat Genome Database disease ontology annotations
Evidence codes: IAGP association of genotype and phenotype

Genes annotated directly (1):
- CATIP (ciliogenesis associated TTC17 interacting protein): IAGP from OMIM

Disease: spermatogenic failure 54
A spermatogenic failure characterized by male infertility due to oligoteratoasthenozoospermia, with markedly reduced sperm counts and severely reduced or absent sperm motility that has material basis in homozygous or compound heterozygous mutation in the CATIP gene on chromosome 2q35.
Identifier: DOID:0112335
Synonyms: SPGF54
Parent terms: is a autosomal recessive disease; is a spermatogenic failure
